# synaptic receptor adaptor activity

Organism: Gallus gallus
Source: Gene Ontology annotations
Aspect: molecular function
Evidence codes: IBA biological aspect of ancestor; IEA electronic annotation

The binding activity of a molecule that provides a physical support bridging a synaptic signaling receptor and a downstream signaling molecule.

Genes annotated directly (3):
- HOMER2 (homer scaffolding protein 2): enables, IEA
- SHANK2 (SH3 and multiple ankyrin repeat domains 2): enables, IBA
- SHANK3 (SH3 and multiple ankyrin repeat domains 3): enables, IBA

Identifier: GO:0030160
Parent terms: is a signaling receptor complex adaptor activity
